colorectal carcinoma
Danio rerio, Alliance of Genome Resources disease annotations

A colorectal cancer that arises from the colon or rectum and invades through the muscularis mucosa into the submucosa.

Identifier: DOID:0080199
Synonyms: colorectal carcinomas
Parent terms: is a carcinoma; is a colorectal cancer
Child terms with annotated genes: colorectal adenocarcinoma (153)
Evidence codes: IEA electronic annotation

Associated genes (91):
- cbx7a (chromobox 7a): marker via orthology, IEA based on CBX7 (Hsa)
- ly97.2 (lymphocyte antigen 97, tandem duplicate 2): implicated via orthology, IEA based on CD59 (Hsa), Cd59b (Rno)
- brca2 (BRCA2 DNA repair associated): marker via orthology, IEA based on BRCA2 (Hsa)
- stat3 (signal transducer and activator of transcription 3 (acute-phase response factor)): marker via orthology, IEA based on Stat3 (Rno)
- selenop (selenoprotein P): marker via orthology, IEA based on SELENOP (Hsa)
- txnrd3 (thioredoxin reductase 3): marker via orthology, IEA based on TXNRD3 (Hsa)
- birc2 (baculoviral IAP repeat containing 2): implicated via orthology, IEA based on BIRC3 (Hsa)
- ercc6 (ERCC excision repair 6, chromatin remodeling factor): implicated via orthology, IEA based on ERCC6 (Hsa)
- gstt1b (glutathione S-transferase theta 1b): implicated via orthology, IEA based on GSTT1 (Hsa)
- mt-co2 (cytochrome c oxidase II, mitochondrial): marker via orthology, IEA based on Mt-co2 (Rno)
- bmi1a (BMI1 proto-oncogene, polycomb ring finger a): implicated via orthology, IEA based on BMI1 (Hsa)
- ptprb (protein tyrosine phosphatase receptor type b): implicated via orthology, IEA based on PTPRB (Hsa)
- mbd4 (methyl-CpG binding domain protein 4): implicated via orthology, IEA based on MBD4 (Hsa)
- mapk14b (mitogen-activated protein kinase 14b): implicated via orthology, IEA based on MAPK14 (Hsa)
- psmb9a (proteasome 20S subunit beta 9a): marker via orthology, IEA based on PSMB9 (Hsa)
- csf1rb (colony stimulating factor 1 receptor, b): marker via orthology, IEA based on CSF1R (Hsa)
- xrcc1 (X-ray repair complementing 1): implicated via orthology, IEA based on XRCC1 (Hsa)
- jak2a (Janus kinase 2a): marker via orthology, IEA based on Jak2 (Rno)
- gpx2 (glutathione peroxidase 2): marker via orthology, IEA based on GPX2 (Hsa)
- smarcc1b (SWI/SNF related BAF chromatin remodeling complex subunit C1b): marker via orthology, IEA based on SMARCC1 (Hsa)
- smarcc1a (SWI/SNF related BAF chromatin remodeling complex subunit C1a): marker via orthology, IEA based on SMARCC1 (Hsa)
- smad4a (SMAD family member 4a): marker via orthology, IEA based on SMAD4 (Hsa)
- cdc14aa (cell division cycle 14Aa): implicated via orthology, IEA based on CDC14 (Sce)
- gstt1a (glutathione S-transferase theta 1a): implicated via orthology, IEA based on GSTT1 (Hsa)
- csf1ra (colony stimulating factor 1 receptor, a): marker via orthology, IEA based on CSF1R (Hsa)
- il6 (interleukin 6 (interferon, beta 2)): marker via orthology, IEA based on Il6 (Rno)
- cd59a (CD59 molecule (CD59 blood group) a): implicated via orthology, IEA based on CD59 (Hsa), Cd59b (Rno)
- cxcr4a (C-X-C motif chemokine receptor 4a): marker via orthology, IEA based on CXCR4 (Hsa)
- zgc:101810 (zgc:101810): marker via orthology, IEA based on ACTR2 (Hsa)
- selenoh (selenoprotein H): marker via orthology, IEA based on SELENOH (Hsa)
- antxr1b (ANTXR cell adhesion molecule 1b): implicated via orthology, IEA based on ANTXR1 (Hsa)
- fubp1 (far upstream element binding protein 1): marker via orthology, IEA based on FUBP1 (Hsa)
- gstm.2 (glutathione S-transferase mu tandem duplicate 2): implicated via orthology, IEA based on GSTM1 (Hsa)
- efnb2a (ephrin B2a): implicated via orthology, IEA based on EFNB2 (Hsa)
- mapk14a (mitogen-activated protein kinase 14a): implicated via orthology, IEA based on MAPK14 (Hsa)
- cat (catalase): marker via orthology, IEA based on Cat (Rno)
- brd7 (bromodomain containing 7): marker via orthology, IEA based on BRD7 (Hsa)
- psmb9b (proteasome 20S subunit beta 9b): marker via orthology, IEA based on PSMB9 (Hsa)
- strap (serine/threonine kinase receptor associated protein): implicated via orthology, IEA based on STRAP (Hsa)
- ezh2 (enhancer of zeste 2 polycomb repressive complex 2 subunit): marker via orthology, IEA based on EZH2 (Hsa)
- rad21b (RAD21 cohesin complex component b): marker via orthology, IEA based on RAD21 (Hsa)
- itgb3b (integrin subunit beta 3b): marker via orthology, IEA based on ITGB3 (Hsa)
- ncoa2 (nuclear receptor coactivator 2): implicated via orthology, IEA based on NCOA2 (Hsa) | marker via orthology, IEA based on NCOA2 (Hsa)
- msh6 (mutS homolog 6 (E. coli)): implicated via orthology, IEA based on MSH6 (Hsa), MSH6 (Sce)
- src (SRC proto-oncogene, non-receptor tyrosine kinase): marker via orthology, IEA based on SRC (Hsa)
- antxr1c (ANTXR cell adhesion molecule 1c): implicated via orthology, IEA based on ANTXR1 (Hsa)
- smad4b (SMAD family member 4b): marker via orthology, IEA based on SMAD4 (Hsa)
- sephs3 (selenophosphate synthetase 3): marker via orthology, IEA based on SEPHS2 (Hsa)
- ca12 (carbonic anhydrase 12): marker via orthology, IEA based on CA12 (Hsa)
- gpx3 (glutathione peroxidase 3): marker via orthology, IEA based on GPX3 (Hsa)
- antxr1d (ANTXR cell adhesion molecule 1d): implicated via orthology, IEA based on ANTXR1 (Hsa)
- phf6 (PHD finger protein 6): marker via orthology, IEA based on PHF6 (Hsa)
- itgb3a (integrin subunit beta 3a): marker via orthology, IEA based on ITGB3 (Hsa)
- jak2b (Janus kinase 2b): marker via orthology, IEA based on Jak2 (Rno)
- xpo1a (exportin 1 (CRM1 homolog, yeast) a): marker via orthology, IEA based on XPO1 (Hsa)
- nf1a (neurofibromin 1a): marker via orthology, IEA based on NF1 (Hsa)
- actr3 (actin related protein 3): marker via orthology, IEA based on ACTR3 (Hsa)
- efnb2b (ephrin B2b): implicated via orthology, IEA based on EFNB2 (Hsa)
- axin2 (axin 2 (conductin, axil)): marker via orthology, IEA based on AXIN2 (Hsa)
- antxr1a (ANTXR cell adhesion molecule 1a): implicated via orthology, IEA based on ANTXR1 (Hsa)
- ly97.3 (lymphocyte antigen 97, tandem duplicate 3): implicated via orthology, IEA based on Cd59b (Rno)
- cbx7b (chromobox 7b): marker via orthology, IEA based on CBX7 (Hsa)
- hnrnpm (heterogeneous nuclear ribonucleoprotein M): marker via orthology, IEA based on HNRNPM (Hsa)
- akap12b (A-kinase anchoring protein 12b): implicated via orthology, IEA based on AKAP12 (Hsa)
- cahz (carbonic anhydrase): marker via orthology, IEA based on CA2 (Hsa)
- akap12a (A-kinase anchoring protein 12a): implicated via orthology, IEA based on AKAP12 (Hsa)
- si:ch211-226m16.2 (si:ch211-226m16.2): marker via orthology, IEA based on CHI3L1 (Hsa)
- rac1b (Rac family small GTPase 1b): marker via orthology, IEA based on RAC1 (Hsa)
- tp53 (tumor protein p53): implicated via orthology, IEA based on TP53 (Hsa)
- cxcr4b (C-X-C motif chemokine receptor 4b): marker via orthology, IEA based on CXCR4 (Hsa)
- actr2b (actin related protein 2b): marker via orthology, IEA based on ACTR2 (Hsa)
- cdc14ab (cell division cycle 14Ab): implicated via orthology, IEA based on CDC14 (Sce)
- pik3ca (phosphatidylinositol-4,5-bisphosphate 3-kinase, catalytic subunit alpha): implicated via orthology, IEA based on PIK3CA (Hsa)
- gstm.1 (glutathione S-transferase mu, tandem duplicate 1): implicated via orthology, IEA based on GSTM1 (Hsa)
- dre-mir-152 (microRNA 152): implicated via orthology, IEA based on MIR152 (Hsa)
- ca2 (carbonic anhydrase 2): marker via orthology, IEA based on CA2 (Hsa)
- bmi1b (BMI1 proto-oncogene, polycomb ring finger b): implicated via orthology, IEA based on BMI1 (Hsa)
- myd88 (MYD88 innate immune signal transduction adaptor): implicated via orthology, IEA based on MYD88 (Hsa)
- calua (calumenin a): marker via orthology, IEA based on CALU (Hsa)
- calub (calumenin b): marker via orthology, IEA based on CALU (Hsa)
- sh2b3 (SH2B adaptor protein 3): marker via orthology, IEA based on SH2B3 (Hsa)
- selenos (selenoprotein S): marker via orthology, IEA based on SELENOS (Hsa)
- ptprbl (protein tyrosine phosphatase receptor type B, like): implicated via orthology, IEA based on PTPRB (Hsa)
- xpo1b (exportin 1 (CRM1 homolog, yeast) b): marker via orthology, IEA based on XPO1 (Hsa)
- rad21a (RAD21 cohesin complex component a): marker via orthology, IEA based on RAD21 (Hsa)
- actr2a (actin related protein 2a): marker via orthology, IEA based on ACTR2 (Hsa)
- nf1b (neurofibromin 1b): marker via orthology, IEA based on NF1 (Hsa)
- cdc14b (cell division cycle 14B): implicated via orthology, IEA based on CDC14 (Sce)
- msh3 (mutS homolog 3 (E. coli)): implicated via orthology, IEA based on MSH3 (Hsa)
- rac1a (Rac family small GTPase 1a): marker via orthology, IEA based on RAC1 (Hsa)
- cd59b (CD59 molecule (CD59 blood group) b): implicated via orthology, IEA based on CD59 (Hsa)

Further genes annotated to more specific terms (133):
abcb4, arpc2, baxa, baxb, bcl2a, bcl2b, bcl2l1, birc7, borcs5, braf, brd8a, brd8b, ccdc17, cd44a, cd44b, chd4a, chd4b, ctnnb1, ctnnb2, cyp24a1, cyp4f3, daxx, dnmt3ba, dnmt3bb.1, dnmt3bb.2,
dnmt3bb.3, dok3, eef2a.1, eef2a.2, eef2b, eef2l2, emx2, erbb3a, erbb3b, fam151a, fech, fgfr2, flt3, fosaa, fosab, fosl1a, fosl1b, fosl2, fosl2l, foxa1, gata1a, gata1b, gata6, gjb3, gpx4a,
gpx4b, gsk3ba, gsk3bb, gstk1, gstk2, gstk4, gsto1, gsto2, gstp1.1, gstp1.2, hmgb1a, hmgb1b, hpca, ier2a, ier2b, il16, jun, junba, junbb, kcnh1a, kcnh1b, kdm6a, kdm6al, kdr, kmt2ba,
kmt2bb, loxa, map2k7, mapk1, mapk3, mapk8a, mapk8b, mgmt, mmp2, mmp9, nod2, nos2a, nos2b, pcsk5a, pcsk5b, pfas, pik3r3a, pik3r3b, rab24, raf1a, raf1b, rgs5a, rgs5b, rictora, rictorb,
rnaset2, rsph1, runx1, si:dkey-40m6.14, slc67a1, slc7a5, smarcb1a, smarcb1b, smc2, socs1a, socs1b, srsf4, srsf5a, srsf5b, srsf6a, srsf6b, stat1a, stat1b, stat4, stat5a, stat5b, stat6, stra6, tet2, tgfb1a,
tgfb1b, tp73, tpst1, tpst1l, tyms, ubr5, utp23, vegfc
